Gene list: retinitis
Organism: Homo sapiens
Source: Harmonizome dataset GeneRIF Biological Term Annotations
Set type: biological term
Association: gene-biological term associations from literature-supported statements describing functions of genes
Measurement: association by literature curation

Genes (109):
- KLHL7 (kelch like family member 7)
- CCR2 (C-C motif chemokine receptor 2)
- PCARE (photoreceptor cilium actin regulator)
- CYP4V2 (cytochrome P450 family 4 subfamily V member 2)
- CA4 (carbonic anhydrase 4)
- SNRNP200 (small nuclear ribonucleoprotein U5 subunit 200)
- WDR19 (WD repeat domain 19)
- MAK (male germ cell associated kinase)
- TULP1 (TUB like protein 1)
- CCR5 (C-C motif chemokine receptor 5)
- RP1 (RP1 axonemal microtubule associated)
- ELOVL4 (ELOVL fatty acid elongase 4)
- TOPORS (TOP1 binding arginine/serine rich protein, E3 ubiquitin ligase)
- GGCX (gamma-glutamyl carboxylase)
- OFD1 (OFD1 centriole and centriolar satellite protein)
- CRB1 (crumbs cell polarity complex component 1)
- LRAT (lecithin retinol acyltransferase)
- PDE6B (phosphodiesterase 6B)
- TBCC (tubulin folding cofactor C)
- GUCY2D (guanylate cyclase 2D, retinal)
- PRKCG (protein kinase C gamma)
- LCA5 (lebercilin LCA5)
- RPGRIP1L (RPGRIP1 like)
- ARSI (arylsulfatase family member I)
- IDH3B (isocitrate dehydrogenase (NAD(+)) 3 non-catalytic subunit beta)
- RBP3 (retinol binding protein 3)
- PDC (phosducin)
- CANX (calnexin)
- FAM161A (FAM161 centrosomal protein A)
- PRPF3 (pre-mRNA processing factor 3)
- TENT5A (terminal nucleotidyltransferase 5A)
- TTC8 (tetratricopeptide repeat domain 8)
- DHDDS (dehydrodolichyl diphosphate synthase subunit)
- FLVCR1 (FLVCR choline and heme transporter 1)
- PRCD (photoreceptor disc component)
- CEP250 (centrosomal protein 250)
- MFRP (membrane frizzled-related protein)
- RHO (rhodopsin)
- CNGB3 (cyclic nucleotide gated channel subunit beta 3)
- GNB1 (G protein subunit beta 1)
- CHM (CHM Rab escort protein)
- ADIPOR1 (adiponectin receptor 1)
- FSCN2 (fascin actin-bundling protein 2, retinal)
- PRPF31 (pre-mRNA processing factor 31)
- NR2E3 (nuclear receptor subfamily 2 group E member 3)
- PRPH2 (peripherin 2)
- IQCB1 (IQ motif containing B1)
- PDE6G (phosphodiesterase 6G)
- RP2 (RP2 activator of ARL3 GTPase)
- ZNF513 (zinc finger protein 513)
- SPATA7 (spermatogenesis associated 7)
- NMNAT1 (nicotinamide nucleotide adenylyltransferase 1)
- BBS4 (Bardet-Biedl syndrome 4)
- SMC1A (structural maintenance of chromosomes 1A)
- GRK1 (G protein-coupled receptor kinase 1)
- EYS (EGF-like photoreceptor maintenance factor)
- USH2A (usherin)
- CFAP418 (cilia and flagella associated protein 418)
- KATNIP (katanin interacting protein)
- BEST1 (bestrophin 1)
- SAG (S-antigen visual arrestin)
- RLBP1 (retinaldehyde binding protein 1)
- GSN (gelsolin)
- ABHD12 (abhydrolase domain containing 12, lysophospholipase)
- CXCL12 (C-X-C motif chemokine ligand 12)
- IMPDH1 (inosine monophosphate dehydrogenase 1)
- INVS (inversin)
- CLRN1 (clarin 1)
- RCC1 (regulator of chromosome condensation 1)
- RPE65 (retinoid isomerohydrolase RPE65)
- CC2D2A (coiled-coil and C2 domain containing 2A)
- RPGRIP1 (RPGR interacting protein 1)
- CACNA1F (calcium voltage-gated channel subunit alpha1 F)
- C5AR2 (complement C5a receptor 2)
- NEK2 (NIMA related kinase 2)
- CERKL (CERK like autophagy regulator)
- IL10RA (interleukin 10 receptor subunit alpha)
- TNPO1 (transportin 1)
- SMC3 (structural maintenance of chromosomes 3)
- AIPL1 (AIP like 1 HSP90 co-chaperone)
- CFLAR (CASP8 and FADD like apoptosis regulator)
- RDH5 (retinol dehydrogenase 5)
- RDH12 (retinol dehydrogenase 12)
- RIMS1 (regulating synaptic membrane exocytosis 1)
- MDH1 (malate dehydrogenase 1)
- ABCA4 (ATP binding cassette subfamily A member 4)
- RP1L1 (RP1 like 1)
- NRL (neural retina leucine zipper)
- WDR17 (WD repeat domain 17)
- IMPG2 (interphotoreceptor matrix proteoglycan 2)
- PRPF8 (pre-mRNA processing factor 8)
- RRH (retinal pigment epithelium-derived rhodopsin homolog)
- CNGA1 (cyclic nucleotide gated channel subunit alpha 1)
- PRPF4 (pre-mRNA splicing tri-snRNP complex factor PRPF4)
- MPP4 (MAGUK p55 scaffold protein 4)
- NPHP4 (nephrocystin 4)
- USH1C (USH1 protein network component harmonin)
- ARL2BP (ARF like GTPase 2 binding protein)
- PROM1 (prominin 1)
- DPYSL5 (dihydropyrimidinase like 5)
- MERTK (MER proto-oncogene, tyrosine kinase)
- DHX38 (DEAH-box helicase 38)
- RBP4 (retinol binding protein 4)
- RP9 (RP9 pre-mRNA splicing factor)
- EDN1 (endothelin 1)
- RPGR (retinitis pigmentosa GTPase regulator)
- CDH23 (cadherin related 23)
- PLIN2 (perilipin 2)
- NXNL1 (nucleoredoxin like 1)
